GO term: 1-phosphatidylinositol 4-kinase activity
Species: Mus musculus
Database: Gene Ontology annotations
Description: Catalysis of the reaction: a 1-phosphatidyl-1D-myo-inositol + ATP = a 1-phosphatidyl-1D-myo-inositol 4-phosphate + ADP + H+.
Identifier: GO:0004430
Synonyms: phosphatidylinositol 4-kinase activity; PI 4-kinase activity; PI4-kinase activity; PI4K; PI4K-alpha activity; PtdIns-4-kinase activity
Parent terms: is a phosphatidylinositol kinase activity
Aspect: molecular function
Evidence codes: EXP inferred from experiment; IBA biological aspect of ancestor; IEA electronic annotation; IMP mutant phenotype; ISO sequence orthology; ISS sequence or structural similarity

Genes annotated directly (4):
- Pi4k2b (phosphatidylinositol 4-kinase type 2 beta): enables, IEA; ISS; IBA; ISO
- Pi4ka (phosphatidylinositol 4-kinase alpha): enables, IMP PMID:23229899; IMP (occurs in Schwann cell) PMID:29874576; IMP (part of myelination in peripheral nervous system; occurs in Schwann cell) PMID:29874576; IEA; 2 more
- Pi4k2a (phosphatidylinositol 4-kinase type 2 alpha): enables, EXP PMID:19581584; IEA; ISS; IBA; 1 more
- Pi4kb (phosphatidylinositol 4-kinase beta): enables, IEA; ISS; IBA; ISO
